Organism: Saccharomyces cerevisiae S288C
Source: Saccharomyces Genome Database phenotype annotations

Genes whose perturbation gives this phenotype (1):
- EGH1 (hydrolase): null, classical genetics PMID:26116408

Phenotype: chemical compound accumulation: increased (ergosteryl 3-beta-D-glucoside)
Parent terms: is a chemical compound accumulation: increased
